regulation of ERK5 cascade
Rattus norvegicus, Gene Ontology annotations

Any process that modulates the frequency, rate or extent of signal transduction mediated by the ERK5 cascade.

Identifier: GO:0070376
Synonyms: regulation of BMK cascade; regulation of BMK signaling pathway; regulation of BMK signalling pathway; regulation of BMK1 cascade; regulation of ERK5 signaling pathway; regulation of MAPK7 cascade
Parent terms: is a regulation of MAPK cascade
Regulates: regulates ERK5 cascade
Child terms with annotated genes: negative regulation of ERK5 cascade (1); positive regulation of ERK5 cascade (2)
Aspect: biological process
Evidence codes: ISO sequence orthology

Genes annotated directly (2):
- Rac1 (Rac family small GTPase 1): acts upstream of or within, ISO
- Rap1gds1 (Rap1 GTPase-GDP dissociation stimulator 1): acts upstream of or within, ISO

Further genes annotated to more specific terms (3):
Alkal2 Mapk7 Alkal1
